# TGIF2 (TGFB induced factor homeobox 2) (part 1 of 2)

Organism: Homo sapiens
Source: TFLink, small- and large-scale evidence

Targets (5728):
RNASEH2C, MAGOHB, NDUFV3, MED28, FBXW11, SCRT1, HMGA1, MGST3, HSPBAP1, MAP3K3, BDH1, TMCO1, EXD1, TBCE, SYNGAP1, VLDLR, GAREM1, SYNDIG1L, LARP7, H6PD, POLR3K, IER5L, TMX2, E2F3, ZNF543,
DRAM2, PLAGL2, TEDC2, HEATR3, RTTN, MEIS2, NDUFAF6, CDK19, PCM1, UBE2H, CKLF, ANXA11, MZT2B, ZBTB5, LRRC45, BBOX1, ZNF780A, RALGAPB, NACC1, UTRN, GTF2H3, EIF6, METTL18, SFR1, TUFM,
AP1B1, C11orf24, RRS1, RSL1D1, SUB1, WDR3, FOXK2, FBXO45, VTA1, E4F1, PPIF, FAM220A, SLC35F6, KLHL7, DPF3, CFAP36, GID4, MRPS7, CUEDC2, USE1, DHX57, CCNA2, TBL1X, GALNT2, ZBED6,
LUC7L, CALCOCO1, LIPC, RDX, CENPF, TMEM41B, ENPP3, OGFOD2, LRP2BP, ZNF335, ARPC1A, HNRNPF, ABHD13, SHLD3, CEBPZ, PANK2, FARSB, C12orf60, PHIP, HADHB, BORCS8, ASB16, AURKAIP1, TADA1, CTIF,
HSDL2, EIF5A2, GFOD2, SYAP1, POGK, AMBRA1, FAM107B, FH, NXF1, PIGL, TRIM15, GNL2, FSAF1, RNF168, AKAP11, HAL, PSCA, CTSA, SPAG16, PPP2R5B, ATG4C, SPTLC2, MRPL50, YBX1, GPATCH3,
ZNF260, MCPH1, EFCAB11, EMC4, PSMA7, WASHC2A, GTF3C3, KRAS, HMGCL, GDE1, AREL1, RANBP1, TBC1D15, NAXD, GIPC2, SSRP1, SLC27A5, STIL, ERGIC2, ZER1, CENPW, TRAPPC9, ACBD3, MALT1, AGPAT3,
SMC4, DCLRE1C, PXMP2, MTIF2, RBM14, RPL26, C1orf174, TOMM7, SERBP1, FLCN, RCOR1, REPIN1, RNF185, SELENOK, PSME3, MTF2, CYB5D1, RFC1, SART3, ARHGAP33, DNAJC17, CENPE, IL1RAP, UBFD1, UTP15,
SLC39A7, SSU72, SPAG7, TMEM165, THAP7, BCL9L, ZBTB41, IFT81, SEC24C, OSBPL8, IPMK, DLEU1, ZFYVE1, TIMELESS, PTPRA, RHBDD3, METAP2, STX16, CAB39, SMIM12, DNAAF11, LRRC58, ZNF431, ATR, SF3B1,
THAP5, DCTN6, PA2G4, MBD4, SF3A2, STRADA, ZHX1-C8orf76, LY75, SLC13A5, ATXN7L3, CDC73, RECQL4, CNOT4, SLC26A11, CNOT9, TRMU, HSBP1L1, LRRC49, MASTL, SRXN1, CCHCR1, PANO1, TOP2B, GOPC, CDKN2D,
SLC35A5, SPEF2, HERC3, SPESP1, CTDNEP1, LDHA, TMEM248, ELOC, ZBTB45, TTC31, NCAPG2, ZNF850, C11orf71, CEP170, AP3B1, ATP6V1G1, TTC27, C6orf52, CSNK2A1, C2orf92, ICAM1, REV3L, PKLR, CCDC88C, TGIF2,
STAM, RIN1, SYN1, GPCPD1, MXD1, MGA, HSF4, NUDT9, KDM1A, PTPRN, UHRF2, SETD5, IER5, CHRNB2, ASB7, GCFC2, FAM219A, CARF, ELAVL3, GLG1, AKIRIN1, NOC3L, RPL4, SRP9, KPNA5,
DHRS3, HP1BP3, NLN, MAST1, CTDSPL, PAWR, MBTD1, SNRNP27, TRIB3, RTKN, FUBP1, LZIC, DCBLD2, NDEL1, RIOX1, TNKS2, MTHFD2, CNPY4, TXNDC17, DNAJC3, LEPROTL1, MANBAL, PPFIA3, CLSPN, MRPL30,
REL, COX5B, DHODH, AGT, ZBTB49, SH2B3, FANCD2, TCIM, AHI1, PIGM, EIF4B, POLR2H, ACTR6, DPY30, SH3D19, DHX29, TMEM231, ZNF398, LGMN, RNF139, HSD11B1L, TMEM245, SSR3, PRRC2A, ZHX2,
CHST13, CFAP20, A2M, POLR3G, INAFM2, GLB1L, TLE6, RNF166, FLOT1, TEX10, UBC, SLC25A14, GART, THAP9, CLP1, BCKDHA, PSMD9, MAPK1, SPRY4, DNM1L, MED13, KPNA6, AFF4, RBM18, ASCC1,
SNX8, EXOC3L1, RFX3, SLC7A5, DNAJB11, ADHFE1, ZNF780B, HOMER2, UNC79, MYDGF, LSM5, HECTD4, TOR3A, CFAP298, SRARP, AHSG, CCDC77, RHOT2, MRPS11, THADA, CCDC186, CENPH, BLZF1, ZAR1L, SF3B5,
ATP13A2, CCDC117, TULP3, B3GAT3, ENOPH1, GPN2, MAT1A, TEX14, THAP8, CNOT12, RBKS, MSRA, GLRA1, PNPO, EIF4EBP1, SGPP1, TMBIM4, FLAD1, STARD7, USP53, APOE, PER2, MRPL12, NSA2, VAC14,
PHF3, CIRSR, SPCS2, EDEM2, TYW1B, POMT1, TWNK, RHNO1, PIK3R4, COA7, ZNF766, SOCS3, PHF20, ARL2BP, RRN3, HHATL, MCM10, RTEL1-TNFRSF6B, UBE2S, SRRM3, PRPSAP1, MACROD1, TPRN, SMAD7, CDK2AP2,
ELP5, GRHPR, NSL1, PIGH, USP34, ANAPC1, CREB3L4, PXK, NSUN5, RNF215, CCNG1, LGR5, PAK2, RSRC1, SUPT3H, CPSF1, APEX1, DLGAP4, WARS2, FDPS, CEP135, FTCD, ZNF91, KLHL9, RNF141,
ZMPSTE24, VPS18, MRPS17, ZNF292, AQR, MARCHF3, INTS2, SHOC2, SLC35B3, SNRPE, P3H4, CRADD, REEP5, TENT5A, ADI1, ZSWIM9, CERK, NDUFAF2, TTC33, SORD, AGA, ZNF799, OSER1, JPT2, TMEM186,
RPS3A, WASHC4, EIF3M, CTDSPL2, ZNF696, NHP2, NAA15, TASP1, RPRD1B, NAA40, ATP6V1G2-DDX39B, XYLB, BAP1, NDUFAF7, SKP2, FAM227B, QTRT2, NOL10, RARS1, TM4SF5, HSCB, RRM1, MLLT6, ESCO2, ZFR,
KNOP1, CCDC146, SLC39A14, DUSP14, ZNF598, STMN3, PUS7, YTHDF1, CNNM2, GABPA, RASGRF1, PRPF39, HNF1A, FILIP1L, EBNA1BP2, HNRNPUL2-BSCL2, TTC7A, PRPF18, MTNAP1, RFXANK, SLC38A7, ARV1, SEPHS1, NFKB1, ABLIM2,
ALG10, RPS27A, PPT2, RSL24D1, ZNF8, LZTS3, TCIRG1, CDK6, GSK3A, SPG11, CENPP, MEGF8, PRPF40B, TEF, PLOD2, GK, SERTAD2, MEX3C, ZC3H15, ZNF708, NQO2, UBE2B, PKN2, DZANK1, MRPL44,
TOB2, MRPL15, ERBIN, CCP110, C18orf32, NUDT21, ZNF649, NUDCD2, BECN1, PIGBOS1, HARS1, PIP5K1B, ZDHHC3, TCFL5, TMEM181, SERPINE1, ZBTB38, TSPO2, SASS6, PPP2R5C, MPG, UVRAG, SLC35A3, FBXL20, CALM2,
RSF1, SLC35E1, RNF11, MPI, HSDL1, UQCR11, RTL10, CORO7, MND1, NOP10, GOLIM4, AP4E1, FRAT1, REXO4, ZNRF2, SLCO4A1, TMEM44, CCDC61, XPNPEP3, FAM187A, SLC25A10, EYA3, TRAPPC13, REEP3, TRAFD1,
IDI1, CPLX2, ACOX1, TRMT44, MLH3, TINF2, HAAO, LYSET, LYRM4, RPS27L, GPR160, SEPSECS, RPL27, RBM5, OST4, PCGF6, MVB12B, WASHC5, PGK1, ASH1L, MYO5C, CCDC191, ACTR2, SEC62, AFG2A,
DUSP7, SPTBN4, KIFC3, ITFG1, ARSK, TLE1, PIERCE1, ZNF580, NUPR1, INTS12, CFAP410, ZNF326, RANBP9, DMAC2L, DNAJC2, NLE1, POLR2C, C15orf40, TBC1D16, LYSMD3, NUMB, MRPL13, TBL3, SMC1A, ATG13,
RBM12, KICS2, SWSAP1, GALR2, PAFAH2, PRR14L, MPPE1, NRTN, TLE3, PPP2R1B, TMEM170A, CPN2, HESX1, EEF1E1, RPL28, ZNF827, LRSAM1, CD8A, RNF130, ANKFY1, MRPS34, LUC7L3, PKIB, EME1, INPP5K,
CYREN, DNAJB9, UNC45A, FZR1, XPO1, ATXN3, PCMTD1, POLR1G, ARF3, ADRM1, NKX3-2, TARS2, DYNC2I1, RPL38, ZNF891, ACTN4, KHDRBS1, RNF151, BAIAP3, SECTM1, CKS1B, KDM4B, CCDC122, SOS2, CKLF-CMTM1,
ELK4, ABHD1, AIMP2, SLBP, GPSM3, CCDC102B, TMEM107, CCN2, ARPC5L, TPP2, PAICS, DNTTIP1, SLC35E3, ATG2A, TOMM22, PTPN18, ZC3H6, USP5, SNTB2, CLIC4, CTNNAL1, CDADC1, CORO1C, DMGDH, STAT1,
POLR1E, TRNAU1AP, SHANK2, MYO7A, DNAJC30, EXD2, POFUT3, VRK3, DLX2, POR, MARCHF8, SDE2, PRPF8, GPRC5C, TOR1B, ATOSA, SUPT6H, CFAP97D1, LEO1, PAIP2, LLPH, ATAD2, DERL2, RPS9, GOLGB1,
CISH, DCTN4, ATG3, CHCHD7, NARS1, SNRPG, SMG5, FOXQ1, PBRM1, ATPSCKMT, ZBTB2, SSB, PSMA5, LAMTOR1, DNTTIP2, TIMM21, SKIC8, NANP, ZNF684, PPWD1, CFLAR, MFSD1, GAS2L3, TVP23B, ADNP,
RPL12, XRN2, NEK10, BNIP3L, ZNF567, KIAA0753, DIP2A, IKBIP, IFTAP, ERN1, SERPINA3, NIT2, SYP, NACA, COPB1, PIGG, PEX19, EEF1AKMT2, OGFR, SEZ6L2, ATP7A, GPR108, KMT2A, MIF4GD, ARHGAP1,
EFHD1, NRL, IFI27L1, MCOLN1, ALKBH4, DHX40, MANF, EIF3G, APPL1, KIAA1586, GNAI3, NUP88, NTMT1, PPM1G, AGBL5, MPHOSPH9, ZNF57, C5orf15, RBMX, UAP1, GOSR2, ZNF821, RND1, SPCS1, SESN2,
SRFBP1, ZNF256, NME7, CEP44, BRME1, DCP1A, DYNLRB1, ANO8, ZNF530, PIK3IP1, YBEY, CENPO, AXDND1, GPATCH11, KIAA1958, UQCC1, RPL7L1, TSC2, VPS50, WDR7, BRMS1, ERRFI1, CPEB4, NT5DC3, POLD3,
UBAP1, DNAJA1, MON2, RAB20, RIBC1, CCDC18, PDSS1, RAB37, MAP4K1, NOSIP, JUNB, CFAP61, CHCT1, TUBB2A, PIGK, SERPINI1, RBFA, PFN2, UACA, TMEM183A, GSDMD, SP4, ANKRD17, SRRM2, VAPA,
CRY1, NPC1, WDR1, VPS37C, VPS52, GEMIN6, PSMA1, NAF1, SNX30, CIC, SPTBN1, ABCB6, MTA3, SS18L1, WDR83, USP49, TXNDC11, KDM1B, CCNJ, SUMF1, KIAA0232, L3MBTL1, LIMS1, SLC39A3, B2M,
FBXO30, NDUFB7, HMOX2, USPL1, ELAC2, KHDRBS3, YWHAB, FBXO8, TRAK2, SMAD6, BTG2, LDHD, TRIM37, NUF2, CHAMP1, CPNE1, ARID3A, METTL25B, CCDC15, KAT14, ANAPC5, SUPT7L, AMDHD1, THYN1, SRPK1,
ZFPL1, KAT6A, KIF1B, EWSR1, FBXL8, KCNAB2, CCDC38, KAT5, KLHDC10, PDCD10, ZMYM5, UBR2, BICRAL, TRPC4AP, CRAT, ATP5PF, TIMM13, SOCS1, MCEE, DHX15, MATR3, CTH, TOR1AIP2, HCFC1R1, KIF3C,
PSMC2, MBD6, TMEM242, RPL37, GTPBP4, WDR55, MFN1, FANCM, TTC13, TMEM38A, MBNL1, KBTBD8, RPS13, HBP1, RNF40, ATXN7L3B, TOMM40L, ZNF823, ANKRD13C-DT, NVL, LAMA5, NR1H2, FAF1, CCDC83, MRPS21,
CLCC1, RTN4, BRAP, GTPBP3, GPANK1, OIP5, ADAP2, PSMC6, TFIP11, AASDH, CCDC137, ZC3H12A, OSGEP, WNK4, SMG1, AK1, NOA1, FERRY3, GTF2A2, CDKN2C, YIF1A, TMEM184A, ZNF518A, FAM162A, TBC1D8,
BOP1, ANKRA2, BUD31, SCOC, UBE2G2, NSMCE2, TMEM234, SHLD2, MBTPS1, RNF43, BRF2, CHD9, TIGD2, ARPC2, CRIPT, DST, ZDHHC5, MFN2, PBK, NBL1, TPRG1L, ASB3, H2AX, HHEX, MFSD11,
DUSP10, HEATR5A, MARS1, GAA, PARPBP, GRPEL1, XAB2, FANCB, NDUFA7, TTC4, CNNM3, SLC71A1, ATP5MF, BRD9, TMED2, SYNJ1, UGGT1, FAM43A, CTDP1, LRRC1, TTI2, MTBP, ETS2, ZNF556, GMDS,
VPS36, SLC35D2, RARS2, BTF3L4, EIF4ENIF1, BLOC1S5-TXNDC5, TM2D3, MRPS16, SACK1H, HSPA8, MET, PPP2R3B, SEPTIN11, CEP250, POLN, PPARA, TMA7, PCBP1, GFI1, GFM1, CDCA2, NDUFB6, EFEMP2, UBXN6, BCAS3,
NFE2L2, DDX50, DCPH1, LRCH4, ACO2, BICDL1, OPA1, SECISBP2, AMACR, CHFR, PSMA6, ZSWIM7, PRMT9, SNRPA1, AHCYL2, B3GALT6, RMI1, TPH2, MARF1, CLTC, TMEM127, ZNF623, PRKRIP1, FAM114A2, SENP1,
GLYR1, RPS6KA5, KMT2E, MED15, DET1, TEN1, RHOC, IL12RB1, STXBP1, DIDO1, ZNF277, CANX, E2F1, TRDMT1, ERBB2, MAPKAPK5, WIPI1, KMT2C, TSPYL1, CFAP69, CCND3, HEG1, MARK4, PLAA, CNIH4,
DOP1A, MCRIP2, TMTC2, NUP43, ARL5A, ARHGAP24, MIIP, AEN, TFB2M, ANKMY2, USP4, GRB2, IFT80, CNOT11, YAP1, SAAL1, SHQ1, PEX13, MTCH2, RPS12, ARPC4, PXN, MARCHF5, SRSF6, ZBTB10,
CRELD1, ZNF100, TENT4A, GRN, TSLIG3B, KCTD5, CELSR3, TXNDC5, STAMBP, ITPR1, XRRA1, POLG2, CENPK, ACP2, ERICH1, SMARCC2, TMEM79, SLC25A25, CAMK2D, PLIN5, RRAS, UTP6, IPO4, ARK2N, TOM1L2,
BLOC1S1, RBSN, SNU13, ZNF202, APEH, RING1, ARHGEF2, SLC7A6, DHX38, NFE2L1, HSF2, MAP2K5, USP16, ICE1, CTNND1, FOXP1, RECQL5, TMEM238, MDH1, DDX51, UCK1, NFX1, MAP3K12, VWC2L, NUDT13,
NOP16, TICRR, DDX1, QSER1, NEMP1, E2F7, IGF2BP3, IGDCC4, SLC45A4, COQ10B, COQ4, FNTA, ANKRD39, XRN1, HSF1, ANKHD1-EIF4EBP3, ANKIB1, GPX1, NXT1, HPS1, MOSPD2, RAB27A, FASTKD4, PSMB1, CEP162,
SLC39A6, TOX3, MMACHC, PIP5K1A, MED21, LRRC47, WDHD1, ZNF282, KCTD3, USO1, BRD10, ISCA2, GPATCH4, TOR1A, GNMT, ANKS4B, VPS26B, PDRG1, COA4, FAT1, THAP4, ARMC5, PARP3, NDUFA10, CHTF18,
ZMYND12, GOLGA2, KTI12, PRSS27, KLF13, ATP5MF-PTCD1, SUFU, VPS25, RFESD, GREB1, RAP2C, PIKFYVE, MRPL21, HSP90AA1, B3GNT2, LONP1, SH3GL1, PPIG, TMEM70, BCCIP, TIMM22, ZBTB43, DNAJC13, PREB, SPAG9,
FUS, POC1B, DIP2C-AS1, SERPINF2, RGS14, HNRNPL, BCDIN3D, ARL5B, M6PR, SCAMP5, RASAL2, NCK1, C6orf89, NARS2, ZNF2, ARL6IP1, PLEKHB2, PRNP, PERCC1, EIF3J, FAM151B, C6orf120, SETDB2, NUMA1, CALM1,
LSM7, ZNF512B, UBE2Q1, DSP, TEAD3, KMT5A, EIF3B, KIAA0825, MZT1, NDST2, VPS4A, MBLAC2, STK10, ZFAND5, FANCA, RPS3, PCSK4, NKTR, TIGD1, BLM, NAAA, SPATA1, LSS, DCAF5, PMPCA,
SHPRH, GON7, MFAP3, HEXIM2, UCKL1, POU2F1, CENPT, C19orf53, RTEL1, DDX25, FAU, C2orf69, SIAH2, FOXRED2, PFKFB3, SCAPER, EIF1AD, EXO5, HECTD1, FRAT2, ZKSCAN8, PCNP, MRPL51, HYCC1, PIERCE2,
TXNIP, RSAD1, AIG1, TUT4, ALKBH3, NECAP2, MAP3K7, IFT74, WIPI2, MIB2, ZNF329, NFKBIL1, THOP1, CNTD1, FBXL14, SPON2, PHYHIPL, RRP8, OTULIN, CFAP57, UXS1, RPS20, POLE4, OAZ1, MED19,
CRYBG3, LRRC14, ATP6V1B2, CCDC43, PCGF5, B3GALNT2, CCNYL1, PPM1K, UTP14A, KLF6, IST1, CAPRIN1, CDC42EP4, SLC35F5, MMP15, GPN1, GDF5, ALKBH8, SMYD5, MOB1B, DENR, CLASP2, STX4, RAD51AP1, TBC1D9B,
SDC1, HNRNPA1, NDUFAF5, RGS5, ABCD4, CYCS, SZRD1, PXDC1, SMIM13, SMAD1, INO80D, ENDOV, KCTD14, FAHD2A, C16orf86, NBPF1, MAN2B2, TATDN3, MKI67, DHX33, PRDX6, RITA1, TAF1B, ARMH3, DCAF6,
MAP3K11, BORCS7-ASMT, RHOD, TMEM126B, ARHGAP12, IFT172, AXIN2, HLTF, USP3, KIF16B, CLCN6, ARL16, UTP18, SH3BGR, ATG4B, SSTR5, CHD8, TMEM147, EMC2, ITPA, PHKG2, TTC23L, TXNRD3, GALNT4, KCNH7,
SMIM7, GPHN, DYRK3, TM9SF1, ENKD1, IQCC, RHPN1, MXD4, TRMT61A, USP54, MYG1, ZNF17, ZNF517, NGRN, RILP, BROX, GUCD1, LMNB1, SIRAL1, NR1H3, HDAC2, PDE12, TCEANC2, RBM25, CYB5B,
LCOR, GPX2, ZFP91-CNTF, MYLIP, OSBP, ACVR2A, MPHOSPH10, PIBF1, EAPP, CFAP43, YIPF7, EFNB2, DOT1L, NIFK, METTL22, RALBP1, PTPRG, SLC20A2, HEMK1, DBP, PDIA4, NDUFV1, MOSMO, RRM2, RAD50,
MNT, ATP6V0D1, AHSA1, ZNF695, NOP53, CLIP1, ZNF609, SNORC, ABCA5, ROMO1, DAXX, GNS, UBR7, ZNF550, HACL1, PLEKHA3, CNTRL, PLEKHM1, ARVCF, CCDC30, RRAGA, ODAD3, ZNF319, TIAL1, ZNF16,
ZNF136, NANS, CENPM, CHCHD6, SERINC1, FBXO5, WDCP, TMEM63A, FUT5, RPL7A, MRPL40, HIP1, NDUFB10, TYMP, GPAA1, ANKRD26, MRPS31, RAD23B, INTS5, ETF1, CDC6, TRAPPC6B, WDR47, CHD6, PNKD,
RPS11, MBD5, QTGAL, ZNF236, ATOSB, ASCC3, TNFRSF10B, ZNF843, MAN2C1, RPUSD2, INVS, KIAA1143, ZNF860, SPATA24, LSM8, WDPCP, HSPA9, LSM1, LRR1, AP5S1, POLA1, SUGT1, MAPK1IP1L, PTRH2, SBNO1,
PMM2, GDPD5, PEX3, RPS15, ABHD11, PRADC1, SLC12A1, ZNFX1, CEBPB, PIGY, PAPOLG, ARB2A, C19orf25, CYC1, CNIH3, RBM42, MAPK11, LYZ, MRPS18A, EML6, PPA2, CCDC163, COG2, RRBP1, CCNT1,
RPL36AL, EPOP, H2AC4, ARMC7, NUDT1, SLC25A4, METTL3, PRIMPOL, NPC1L1, PPP1R3D, PIK3R3, WDR53, IL32, MAT2A, BHLHE40, ACKR2, GLS, TINAGL1, SCAF11, METTL23, SURF2, HNF4G, IRF9, MAP1LC3B, ATP5MK,
KCNK12, KIAA0586, SELENOO, AIP, ZSCAN26, SPC24, ZKSCAN1, STRN3, RNF34, TSHZ1, POP5, PRP4K, FBN3, HMBOX1, C15orf61, UBE2J2, S100P, HSPH1, LRRC27, ATP2B4, CLK3, NFYA, PRUNE1, JMJD6, WSB2,
ESPL1, MYCBP2, ARID2, LHX3, WWOX, RNF6, NCLN, NAA16, CAD, NUP93, BRCA2, TRAPPC2, MRPL16, RPL5, TAF1C, ETFRF1, RBBP6, SLC35H1, RBL1, RAB34, GEMIN5, USP38, FOXJ3, ATXN1, BTBD7,
SAE1, LRRC8A, NUP107, RPS2, KIFC1, BCL7C, NCAPH, ZNF426, KLHL12, EMC8, GINS2, ZNF148, PPAT, ZNF441, CTNNBL1, GINM1, CROT, RBBP5, METTL2B, PIGW, TRMT112, NIPAL3, TNRC6C, EME2, DEPDC1,
RAD51C, TAPBPL, TRAF2, SH3BP5L, NUP85, RAB1A, H2BC3, MAPK8IP3, RMND5B, SSH2, USP36, GNL1, RIC8A, MTCH1, PPIH, TOMM20, PABPN1, TAP2, FAM76B, DCUN1D5, GSR, GRIA2, POLR2I, SRP14, RPIA,
BEND6, FBXW8, TAF13, FEM1B, IL4I1, TGFBI, COMMD1, ECHDC1, TUBD1, GTPBP2, SLC50A1, MOGS, ZDHHC6, CDKN2B, CAMSAP1, C3orf38, HEMK2, NEK2, ZCCHC2, SMARCC1, HMOX1, CCNC, PRDM10, CCDC25, RMP64,
CYB561D2, CDC37L1, SORBS1, MICAL2, YIPF3, RAB17, ARRDC3, KAT2B, PUS3, SKP1, MRPS15, PSMD6, ERMP1, BCL6, SENP5, STX18, RPL11, RNF103, MRRF, IL5RA, MIS18BP1, H1-4, BMF, RIOK2, POC1B-GALNT4,
MFF, PIP4K2C, RBM39, DOK6, KNL1, MYBL1, TRMT6, WWC2, BOLA1, ANKRD42, CCDC59, INSR, PIP4K2B, HTR5A, E2F5, TIMM44, NGEF, SEC22B, ALYREF, PDK1, DSTN, METTL14, NBR1, EEA1, UNC93A,
ATP2B1, DPY19L4, DNAAF10, WDR25, INKA2, CDK11B, FKBP3, ZBTB48, CYB5D2, KIF18B, HADH, NCBP2, NME6, DYNC1I2, DFFB, GADD45GIP1, AHCTF1, MED22, PDCD7, TUFT1, SLC38A6, HAPSTR1, PRKAR1A, NR4A3, ITGAV,
SNAPC5, ZNF628, RLF, STKLD1, RPS19BP1, SLX4IP, IQGAP3, BAK1, TIMM10, GUSB, BORCS5, ACACA, RBM17, TBCC, ADGRB3, RAB33B, CHPF, SOX12, PTEN, PDGFRB, XTBD1, RBM4, KLHDC4, DNAI1, SP140L,
ARL6IP5, MTREX, BET1L, UNC13A, IGFBP1, BRCA1, DSTYK, ASPHD1, GIGYF1, CPSF4, MAN1A2, RWDD3, NOAZFP, TXNL4A, CHST15, HAUS2, DIP2B, SMIM26, GLDC, C3, DRC4, DPH2, SLC34A1, NR0B2, TPGS1,
ANKRD13D, PLD1, APBB2, FBXL12, PLEKHM3, LYRM2, TRA2B, CCDC138, ZNF394, STOML1, PSMC3IP, ERP29, PNPLA7, TMEM170B, COXFA4, SP3, EMC7, ZSCAN12, IMMT, SNX25, AMMECR1L, TTLL4, ATF1, TTC9C, RDH11,
ENO1, MTX1, PPP4R3A, CTTN, KIF3B, CRBN, RPP38, DYNLT4, USP2, KBTBD6, EMG1, CORO7-PAM16, BAX, RASA1, YME1L1, ALDH16A1, FLVCR1, CD2AP, DBNL, DBF4, CFAP298-TCP10L, CEP192, PLCG2, KDM5B, ZFYVE16,
TBC1D22A, MCM3AP, HADHA, YRDC, ZDHHC4, LRRC75B, IQCH, RPL23A, CES1, NEURL2, UBE2D4, GLOD4, CKAP2L, C8orf33, TRIM56, MTERF1, DDX21, KLHDC2, ALG14, XKR9, AHCY, AMN1, ASPM, IMMP1L, MSTO1,
CPSF3, WDR4, ADCY10, JMJD1C, CCDC142, VPS11, RBM23, GCAT, TATDN1, LRRC57, USP48, NELFB, CACTIN, SLMAP, RALY, NDUFS3, TGIF2-RAB5IF, EMC1, MRM2, RSPH3, MRPL10, CCDC51, KIF4A, HUS1, ZNF461,
UFM1, TOP1, ANAPC11, H2AC6, RPL37A, TCF25, PPP1R8, NOLC1, CRYL1, COG3, MFSD8, MRPL57, SDSL, COL27A1, ZSCAN25, USP12, PSAT1, CXorf58, AKT1, ZNF563, TMC7, RNF13, NBAS, LRP3, PEDS1-UBE2V1,
ABCA1, GGNBP2, CHRAC1, FAM3C, DDX46, SORT1, SLC17A2, EPHB4, TSTD2, SLC25A26, TRAIP, PPP1R7, ATP6AP1L, AANAT, FRA10AC1, CABLES1, PAGR1, FKBP1A, GPALPP1, ALDH4A1, RNF149, TESC, SOS1, CFAP206, ID1,
NCOA5, MACO1, WDR27, IKZF3, DNLZ, TP53, PSMB3, NPIPB2, PROSER1, RNF157, ZNF343, NOL6, MEF2B, RPE, ACD, CLK1, ELP6, CARNMT1, VPS9D1, COMMD4, PROKR1, IRF2, ATL2, SP5, TAF2,
ZCWPW1, TMEM214, RMDN1, TBC1D23, ETHE1, GMNN, AIFM3, URGCP, ZNF697, HNRNPH2, CCDC107, LTN1, KIF22, POLR2D, NOL7, RPS6KB1, DYNLT2, MARCHF4, COQ9, RAP1GAP, KIF18A, ZNF675, ARMC9, CAPN11, ZNF382,
MLXIPL, SETD2, NDUFAF8, SNX1, MICOS10, NUDT18, GAPVD1, SNRNP40, XBP1, NRP1, REV1, ANKRD18A, RIDA, VPS28, EIF3H, PNN, RAD18, ACTR3, ALS2, SNAP23, RNF138, ANXA9, MNAT1, H2BC9, CSNK1G1,
F7, ALB, PLEKHG6, MTCL2, LSM2, RICTOR, RBM19, TMEM42, DDIT3, TMEM250, CFAP52, WARS1, TEFM, INTS7, SRSF3, PTRHD1, FOXO3, RABIF, MTOR, UBAC2, GALM, ADORA2A, ATP6V1H, SNURF, PCSK1,
SLC24A1, ZNF442, LDLR, AGXT, FUCA1, DGCR8, DOCK7, DPAGT1, RIPK4, ZWINT, ARMCX5, AFMID, SRSF4, GTF2I, TMEM208, GRM1, ZNF625-ZNF20, ENTR1, FANCE, CIAPIN1, THAP10, MRPL24, ARPC4-TTLL3, ARFGEF2, RAVER1,
PARS2, AARS2, SCFD2, COASY, ZNF700, HES1, SMARCA4, U2AF2, CLPX, TUBGCP5, SMDT1, SLC16A13, DNAJC16, BYSL, STRADB, ZNF622, WDR75, HELQ, LARS1, SC5D, URB2, RFX7, HMGA2, TOP3A, CAPZA2,
SMAP2, YTHDF3, PTBP1, PSMD7, BNIP1, C1orf52, NFKB2, PRKDC, GLCE, ILF3, DNASE1, SCAF1, ARHGAP18, DUS1L, CCT6A, POLR3B, TSSK6, RAP2B, SNRPB, NDUFC2, TOB1, ATMIN, GXYLT1, PRPF19, MGAT4A,
KDM3B, CERS2, RNASEH2A, TTC17, ZFR2, SMPD4, EPB41L5, HIBCH, PGS1, POC1A, POLR1A, BMPR2, MAP3K8, LYSMD1, GAK, FITM2, IPPK, AP4M1, ARL2-SNX15, GGT7, SLC37A2, CEP68, CSE1L, KDM6B, C6orf62,
PHYH, ATG14, ZNF23, G3BP1, FEN1, NTAQ1, PSMD10, FAM186A, COQ5, RFNG, VWA1, UBL5, ANGEL2, SVOP, FN1, PARD6A, COIL, HPS4, IFT70B, CEP57L1, RNF207, MTF1, PET117, NUDCD1, DOLPP1,
FBXO4, CCDC174, IWS1, YKT6, STRAP, IGF2BP2, MYC, UBALD2, RFC3, UBR5, UIMC1, MAP4, LAP3, SLC25A30, NAB2, PKP2, COX11, ATP1B3, SUSD6, RAB5B, PRPF3, CENPS-CORT, DDO, RMDN3, C11orf65,
SNRPB2, EPB41L4B, NAPA, ZBED11, ZWILCH, CADM1, ACO1, CUL9, GOLGA7B, POMP, CUL7, DR1, EBAG9, KLF10, TRNP1, ZDHHC11, IPO7, CDC50A, KCNH6, FAM227A, CEP43, QRICH1, MYO9B, MAP2K7, BACH1,
MINDY1, PTK6, KIF9, DNAJB2, CTCF, BSX, RRP12, GPRIN1, SLC35G6, SCP2, DRAM1, APIP, TYSND1, FAM8A1, CD37, ZNF416, MECR, RAP1GDS1, BATF2, ZC3H11A, CCDC134, RPP21, DNAJC19, RANBP10, CHMP4C,
ATP13A1, MBP, FKBP15, SCO2, SLC25A16, NOM1, TK1, CENPQ, CIRBP, C17orf75, NDUFA9, NME1, ZNF569, ZNF106, PLEKHH3, ANKRD11, LPIN1, ENTPD6, SPRY1, MVK, KDM2A, NSD3, ANLN, POLR1C, UBE4A,
PNPLA8, CYLD, CDK1, POLG, MRPL3, ZNF354A, AGL, FBXO46, APPBP2, CARD10, GABPB1, USP37, SIPA1L3, KIFC2, CEP170B, LMBRD2, SH3YL1, SRSF9, ACOX3, RAD52, ZNF773, ZNF764, LSM11, HECTD3, HS2ST1,
SLC7A11, SQLE, C2orf68, LASP1, ZNF600, TWF2, ZRANB2, PRKACA, MAN2A1, MRPS6, TRNT1, TPT1, RPL19, SFT2D3, PCNX3, TMEM230, ZNF92, TMEM39A, CD68, NCAPH2, RACK1, VIL1, BFAR, SRGAP1, CNST,
ITPR2, TOGARAM1, DDX6, PSME3IP1, DHX37, TNPO2, DLL1, NDUFS1, PEX12, TLNRD1, KBTBD3, RAPGEF6, MTMR4, DENND4A, HIPK1, PPIB, PTPN4, EIF2B4, MEPCE, KBTBD4, PARP2, HNRNPH3, CBLL1, FBXO7, LONP2,
DRC3, MRPL55, MRPS23, PAFAH1B2, NUP188, LPIN3, CHD1, MCMBP, PHRF1, ALG11, RAB14, ADH5, TOPBP1, PHLPP1, SRSF7, SLC60A2, CERS6, HSPA1B, SDAD1, COA5, ESD, ABHD12, HPS3, ZNF3, TNFRSF21,
FARP2, ZNF253, ADAT1, SFT2D2, PES1, HNRNPR, NSFL1C, BRIX1, ZMIZ1, ANGEL1, GFM2, ALG5, TMEM14A, MIX23, NECTIN2, ZZZ3, GNG4, ALDH7A1, ZFYVE9, HYCC2, YPEL5, ISCU, NPW, VDAC1, CA13,
NUSAP1, BTF3, PANK1, SELENOP, COPS9, TLCD3B, TM7SF3, RPL41, GCLC, CENPBD1P, DYNC1H1, CCDC40, FOXRED1, RNF41, DDX55, ETFA, BUD13, CEBPA, RFFL, ETV3, NCBP1, RUSF1, HSD17B11, MAFA, SPNS1,
PLK4, TBC1D24, MAX, MRPS30, RSU1, NUDT5, MCCC1, KRT18, GGA2, ZNF781, NHERF1, HLF, RAD9A, ABHD17B, TCF12, TSGA10, STT3B, ZNF668, ADGRA3, PPM1A, OXSR1, APTX, HNRNPH1, DNAJC24, IBA57,
SLC3A2, PWWP3A, MAF1, NUDT17, METTL26, P2RX6, ACLY, MIMS1, BMS1, PPP2CB, SQSTM1, ZCRB1, RPS6, ZNF490, NDUFS6, ZNF354B, BAG4, ZNF337, YAE1, CISD1, TOMM34, SNRPD2, HMBS, COX16, FBXL5,
DGCR6L, FIS1, TRIM66, ALG3, OXSM, ZSCAN16, SRP19, ZNF616, FAM117B, SLC33A1, TTK, INPP5F, H2BC21, PUM2, DCAF17, RER1, PEX14, CCDC121, TMEM129, PRKCE, POLB, ZC3H7A, SLC12A9, RRP1, ITGA7,
EIF2D, LNP1, UCHL3, ENTPD8, TMEM87A, MRPS2, PATL1, DIS3, SMIM15, DROSHA, FRMD3, MPC2, ANKRD40, H2BC5, CDC25A, ATXN2L, SRGAP3, ARFRP1, UEVLD, EIPR1, AIFM2, CDCA8, CKS2, TMEM14C, MUS81,
ANP32A, FBXO44, DRC8, TMEM87B, MZT2A, ALLC, AOX1, LGALS3BP, SUMO1, SRM, NME2, TMEM179, FASTKD1, MRPL27, FASN, WDR87, PUS7L, NPM2, ZNF254, FZD5, ZNF250, DEAF1, TRIM8, CAMLG, SUV39H2,
HDAC5, MAP2K2, STX16-NPEPL1, SAV1, SMPD3, SARDH, NUDT7, SLC61A1, H2AC7, PLA2G15, TREX1, TMEM106B, FRG1, ARID1B, ERH, PINX1, CREBRF, PIK3CA, SMU1, EAF2, HACD2, PSMD3, FOXP4, IRAK4, WBP1,
NCAPD3, PJVK, NCBP2AS2, RAD54L, PTGES3, PPID, FCHO2, ATP11A, EIF2B5, VIRMA, VRK2, CDK4, C20orf96, AKR1C1, ATP6V1C1, PLK1, WDR74, FBXW7, SOCS7, DCXR, TBC1D17, RAD51B, ASAP2, RNF19B, HSPA1A,
CFAP184, RBL2, TOMM5, TERT, ZNF571, ERCC3, ZNF165, TUBA4A, ESS2, MON1B, MRPL2, PDS5A, ILK, TM4SF1, FANCC, OSMR, METAP1D, MOCS3, GRK4, TTC1, SEC24A, POLI, PCNT, SLC9A5, SLC2A8,
MARCHF6, SUPV3L1, PATL2, POC5, WDR77, ANXA7, JARID2, TFEB, DUSP28, PPOX, GANAB, AMBP, HPCAL1, NADK2, TP53INP1, ZNF564, ZNF669, ISG20L2, TTLL1, CSF3, PCGF2, SLC4A7, CDCA7, KLHL23, TGFBR2,
HNRNPA3, PRR12, GLT8D2, TMED10, STPG3, ZNF579, DNAJC12, CEP63, DTX3L, NDUFA6, DLG2, ACACB, ZNRD2, MAGI3, CLHC1, ZZEF1, MED11, SPTLC1, DNMT3A, EEIG1, MRPL41, IQANK1, IFT54, NCDN, COPS2,
SHCBP1, RBPJ, BICD1, TAF5L, ATAT1, DDX42, UBE2D3, NUDT15, CTDSP1, TALDO1, STMN1, CPPED1, TAS1R1, SAMD4A, PCCA, PPP6C, MPC1, MRPS14, RBFOX2, GPR137C, KATNIP, ENGASE, GOLGA5, OAT, ZNF551,
SMC2, ABCA3, SLC16A6, ARIH2, NUP98, RO60, SCAMP1, SIX5, CDC16, DPH7, DHX9, NUTM1, CD2BP2, KATNA1, RPAIN, ENY2, MTRFR, ARL15, SKIL, TRUB1, ADPRM, LSG1, PGAM5, SEL1L, ARRB1,
KIZ, EIF3I, PAM16, EXTL1, CBFA2T2, SAMD4B, GLS2, HS3ST3B1, PCCB, ACYP2, EDC3, NRBP1, TRMT2A, NPRL3, FUCA2, CCT7, ZNF654, PIK3R2, SLC25A40, EFHB, ARL8B, COX18, RAB26, CLN8, ALDH18A1,
COG4, ZMAT3, ZDHHC7, ACADSB, ZBTB6, CAP2, PKM, RPL18, MTERF2, CLDN1, MPHOSPH8, MDH1B, VEGFA, INO80E, POLR3E, PPARGC1A, CEP295, HMGXB4, FYTTD1, NEK6, CNOT7, CHCHD4, GRIK2, ARMC1, SF3B6,
ABCB9, DNAAF19, CDC25C, KDM4D, IFT52, NUP133, RNF187, KYNU, JPT1, GIN1, CTNS, VEZT, BLOC1S6, PHKB, UBE2T, UBQLN1, RPUSD4, VPS51, ORMDL3, SATB2, SHPK, FOXA2, C4orf33, VNN3P, AP5M1
